# GO0043968 histone h2a acetylation

Organism: Homo sapiens
Source: miEAA, miRWalk GO mature

microRNAs (41):
hsa-let-7a-5p, hsa-let-7c-5p, hsa-let-7e-5p, hsa-let-7i-5p, hsa-miR-103a-3p, hsa-miR-106b-5p, hsa-miR-10a-5p, hsa-miR-122-5p, hsa-miR-1229-3p, hsa-miR-1301-3p, hsa-miR-130b-3p, hsa-miR-142-3p, hsa-miR-148b-3p, hsa-miR-16-5p, hsa-miR-17-5p, hsa-miR-181b-5p, hsa-miR-185-5p, hsa-miR-18a-5p, hsa-miR-193b-3p, hsa-miR-197-3p, hsa-miR-19b-3p, hsa-miR-222-3p, hsa-miR-23a-3p, hsa-miR-24-3p, hsa-miR-25-3p,
hsa-miR-26b-5p, hsa-miR-29c-3p, hsa-miR-30a-5p, hsa-miR-31-5p, hsa-miR-320a-3p, hsa-miR-324-3p, hsa-miR-330-3p, hsa-miR-331-3p, hsa-miR-335-5p, hsa-miR-340-3p, hsa-miR-378a-5p, hsa-miR-615-3p, hsa-miR-760, hsa-miR-9-5p, hsa-miR-92a-3p, hsa-miR-92b-3p
